Organism: Homo sapiens
Source: ChEA3 tissue library, pancreas
Content: genes co-expressed with the factor in samples of this tissue

Co-expressed genes (300):
PHC3 ZEB1 GIT2 ZCCHC2 TCP11L2 KAT6A SSH2 ARHGEF6 NFATC3 PRKCH FAM117B C1orf162 EPS15 ERG NIN ERBIN YY1AP1 EVI2B ZEB2 EPB41 USP25 IKZF1 GIMAP7 BCL2 GIMAP6
RASA2 MBD2 CYRIA MBNL3 TRAF3IP3 CYTIP TAGAP SASH3 CD48 AC013264.1 ARHGAP25 PIK3CG LCP2 GIMAP4 RCSD1 TBX21 STK17B NKG7 NCOA3 RASSF2 GIMAP5 SMAP2 DOCK2 IPCEF1 CD52
FAM13B PPP1R16B APBB1IP C19orf38 GVINP1 DNASE1L3 GAPT RASSF3 BICRAL AKAP10 ZCCHC7 HCLS1 TAF1 CX3CR1 BCL6B TUT7 GIMAP8 EMSY GZMB PTPRCAP WNK1 AIF1 CCL14 TIPE2 MNDA
NHSL2 ZNF831 GIMAP1 LYN RABEP1 AL078584.1 UBR2 IRF4 INO80D GYPA SNX20 DOCK10 PIK3R5 GIMAP2 TRAK2 CASP1 C1orf115 LY86 CNOT6L PLEK DOCK8 EIF4E3 IL16 GYPB NCKAP1L
PTPN22 PCMTD1 STAP1 USF3 ARHGAP31 TRAT1 KLRB1 MARF1 GZMA EVI2A GZMH FLACC1 HCK ARHGAP15 CYBB MIER1 SLA H4C13 DENND4A CLEC10A CD5L CD180 SIN3A VCPIP1 FGR
RAPGEF6 FGFBP2 TMEM71 TRGC2 ZNF366 TYROBP BTLA SH3BP5 GNLY HBA2 MARCHF1 SP140 STK4 PHOSPHO1 HECA IK FCGR3A CALHM6 CD300A FAM107A L3MBTL3 TFEC MYCBP2 RAB8B FBXW7
CST7 ANKRD44 KLF12 NCF2 JAML FLI1 STAT4 FOXN3 TNFSF8 SKAP1 DTX3L GAB3 MEOX2 CA1 RP11-206L10.8 CD160 CD244 CEACAM21 NIPBL LYST XRN1 FYB1 GMFG S100A9 CD2
R3HDM1 LILRA1 ASAP1 ZNF106 PPP2R5C CSNK1G3 TASL PRKCB S100A8 NFATC2 ASXL2 UBASH3A USP15 MEF2C HBA1 FCHSD2 GPR65 ZNF41 NPAT PRKCQ PIP4K2A LRRK2 SHE ZBTB44 GPR174
CD247 IRF2 H2AC16 BTK PARP8 ANKRD17 CD53 MEFV MATK RAB2B IRAG2 IRF8 SPTA1 WAS PTPRC MORC3 S100A12 ABI3 MPEG1 SAMD3 STX11 TRAC ZNF75A TRGC1 PTPN4
GNGT2 THEMIS NCOA1 VAV3 TXLNB SOS1 SIGLEC9 CXCR1 FCRL6 IFIT1B DOK2 NCOA2 HELZ ATXN7L1 BCL2A1 PRF1 CAMK4 TXK STK10 CYFIP2 GPSM3 GOLGA8O MYO1G LILRA4 FAM78A
PREX2 LCP1 CCDC7 SH2D1A BRWD3 MKRN1 RIPOR2 JAK2 BIN2 LDB2 NCF1B LPL KDM7A STRN KLRC4-KLRK1 CDYL EIF4G3 GYPC RP11-849F2.7 FPR1 XXBAC-BCX360G3.2 XXBAC-BPG554J19.2 MSX2P1 FCHO2 AQP9
LSP1 BCL11B PDS5B ARHGDIB IFNG SLC2A3P1 AC079325.6 ANO2 SIGLEC17P LRCH1 HBM PHF3 HBB CTB-133G6.1 TNMD ADGRE1 RNF168 KLF1 P2RY10 SH2D2A SMCHD1 BANK1 SAMSN1 CARD6 H1-3

Transcription factor: ELK4 (ETS transcription factor ELK4)
